Organism: Mus musculus
Source: DIANA-TarBase v9

Targets supported by HITS-CLIP (2):
Stat4, Peg3

microRNA: mmu-miR-6540-5p
